# increased renal cystadenoma incidence

Organism: Mus musculus
Source: Mouse Genome Informatics, Mammalian Phenotype annotations of single-gene genotypes

greater than the expected number of a benign epithelial neoplasm with a glandular organization and a cyst-like appearance arising in the kidney, occurring in a specific population in a given time period

Genes whose perturbation gives this phenotype (2):
- Tsc2 (TSC complex subunit 2): Tsc2<tm1Djk>/Tsc2<+> PMID:10491404; Tsc2<tm2.2Djk>/Tsc2<+> PMID:19357198
- Tsc1 (TSC complex subunit 1): Tsc1<tm1Chdl>/Tsc1<+> PMID:15888477; Tsc1<tm1.1Djk>/Tsc1<+> PMID:11875047; Tsc1<tm1Hin>/Tsc1<+> PMID:11438694

Identifier: MP:0002045
Synonyms: increased kidney cystadenoma incidence; increased kidney cystoma incidence; increased renal cystoma incidence
Parent terms: is a increased kidney tumor incidence; is a increased cystadenoma incidence
